# hsa-miR-346

Organism: Homo sapiens
Source: Harmonizome dataset MiRTarBase microRNA Targets
Set type: microRNA
Association: target gene-microRNA associations from low-throughput or high-throughput microRNA targeting studies
Measurement: association by data aggregation

microRNA 346. microRNAs (miRNAs) are short (20-24 nt) non-coding RNAs that are involved in post-transcriptional regulation of gene expression in multicellular organisms by affecting both the stability and translation of mRNAs. miRNAs are transcribed by RNA polymerase II as part of capped and polyadenylated primary transcripts (pri-miRNAs) that can be either protein-coding or non-coding. The primary transcript is cleaved by the Drosha ribonuclease III enzyme to produce an approximately 70-nt stem-loop precursor miRNA (pre-miRNA), which is further cleaved by the cytoplasmic Dicer ribonuclease to generate the mature miRNA and antisense miRNA star (miRNA*) products. The mature miRNA is incorporated into a RNA-induced silencing complex (RISC), which recognizes target mRNAs through imperfect base pairing with the miRNA and most commonly results in translational inhibition or destabilization of the target mRNA. The RefSeq represents the predicted microRNA stem-loop. [provided by RefSeq, Sep 2009] (NCBI Entrez Gene Database, 442911)

Genes (56):
PUDP, GPI, CNN2, MED16, GFUS, RFX1, TERF1, PRMT5, SSH3, LIMK1, CRELD1, CCHCR1, TAP1, IL11RA, SERHL, BTK, CKB, INPP5J, DGCR2, ENTPD1, PRDM16, HNRNPA3, MAPK8IP1, RPL30, USP22,
BCAP31, ESS2, PIK3R3, APLP2, CD247, CFLAR, FNTB, ZCCHC24, SETD4, RAD54B, PSMA3, PSMD1, ZFP36, BDH2, BCOR, NR2F6, GJC2, RXRB, GGT5, LIF, EFEMP2, DCAF11, CNPY3, TENT5A, SBF1,
RAD51AP1, AFDN, IL18, EZH1, GALT, TEAD2

Link: http://mirtarbase.mbc.nctu.edu.tw/php/detail.php?mirtid=MIRT000076
